Organism: Candida tropicalis MYA-3404
Source: Gene Ontology annotations
Aspect: biological process
Evidence codes: IEA electronic annotation

Genes annotated directly (1):
- SGO1 (Sgo1p): acts upstream of or within, IEA

GO term: sister chromatid biorientation
The cell cycle process in which sister chromatids establish stable attachments to microtubules emanating from opposite spindle poles.
Identifier: GO:0031134
Synonyms: chromosome biorientation; sister kinetochore biorientation
Parent terms: is a attachment of spindle microtubules to kinetochore; part of sister chromatid segregation
